uveal cancer
Homo sapiens, Harmonizome dataset DISEASES Text-mining Gene-Disease Association Evidence Scores

Set type: disease
Association: gene-disease associations from automated text-mining of biomedical literature
Measurement: association by text-mining

Genes (47):
KRTAP1-1 KRTAP1-3 CNTFR IFITM2 NF1 SYP PIDD1 NGFR NF2 TYR CP ABCB1 ACP3 ENO2 HLA-C ACOT7 THBS2 CEACAM1 THRB PCNA MITF AGO2 CADM1 SPARC KIT
CCND2 TARDBP THBS1 PTER MKI67 ZHX2 CCND1 DRD2 MMP9 PLAU MMUT CD163 CSN1S1 BIRC5 TOP1 THY1 IFNA2 SMUG1 CALCA IFNB1 CD68 EGFR
